sitosterolemia 1
Caenorhabditis elegans, Alliance of Genome Resources disease annotations

A sitosterolemia that has material basis in homozygous or compound heterozygous mutation in the ABCG8 gene on chromosome 2p21.

Identifier: DOID:0070634
Synonyms: STSL1
Parent terms: is a sitosterolemia
Evidence codes: IEA electronic annotation

Associated genes (1):
- abcx-1 (ABC transporter family G domain-containing protein): implicated via orthology, IEA based on ABCG8 (Hsa)
